Mesenchymal cell, Breast, Metaplastic breast carcinoma 
Homo sapiens, CellMarker 2.0

Cell Ontology: CL:0008019
Papers: Quantitative proteomic landscape of metaplastic breast carcinoma pathological subtypes and their relationship to triple-negative tumors. Nature communications 2020 (PMID 32265444)
Tissue: Breast
Condition: Metaplastic breast carcinoma 

Marker genes (2):
- CD59 (CD59 molecule (CD59 blood group)): experiment (PMID 32265444)
- CD248 (CD248 molecule): experiment (PMID 32265444)
